Organism: Mus musculus
Source: miEAA, miRTarBase mature

microRNAs (14):
- mmu-miR-25-3p
- mmu-miR-363-3p
- mmu-miR-92a-3p
- mmu-miR-7211-5p
- mmu-miR-466q
- mmu-miR-210-5p
- mmu-miR-32-5p
- mmu-miR-676-3p
- mmu-miR-367-3p
- mmu-miR-7052-3p
- mmu-miR-6934-3p
- mmu-miR-7036a-3p
- mmu-miR-92b-3p
- mmu-miR-3084-3p

microRNA set: Xylt2
